Organism: Candida parapsilosis CDC317
Source: Gene Ontology annotations
Aspect: biological process
Evidence codes: IEA electronic annotation

Genes annotated directly (1):
- YNK1 (nucleoside diphosphate kinase): acts upstream of or within, IEA

GO term: CTP biosynthetic process
The chemical reactions and pathways resulting in the formation of CTP, cytidine 5'-triphosphate.
Identifier: GO:0006241
Synonyms: CTP anabolism; CTP biosynthesis; CTP formation; CTP synthesis
Parent terms: is a nucleoside triphosphate biosynthetic process; is a pyrimidine ribonucleoside triphosphate biosynthetic process; is a pyrimidine ribonucleotide biosynthetic process; is a CTP metabolic process
